Organism: Saccharomyces cerevisiae S288C
Source: Saccharomyces Genome Database phenotype annotations

Genes whose perturbation gives this phenotype (7):
- CSE1 (importin-alpha export receptor): null, heterozygous diploid, systematic mutation set PMID:14718172
- GIC2 (Gic2p): null, heterozygous diploid, systematic mutation set PMID:14718172
- CDC21 (thymidylate synthase): null, heterozygous diploid, systematic mutation set PMID:14718172
- YNL303W: null, heterozygous diploid, systematic mutation set PMID:14718172
- FOL2 (GTP cyclohydrolase I): null, heterozygous diploid, systematic mutation set PMID:14718172
- GRE3 (trifunctional aldehyde reductase/xylose reductase/glucose 1-dehydrogenase (NADP(+))): null, heterozygous diploid, systematic mutation set PMID:14718172
- SFH5 (Sfh5p): null, heterozygous diploid, systematic mutation set PMID:14718172

Phenotype: resistance to chemicals: decreased (asulam)
Parent terms: is a resistance to chemicals: decreased
